mitogen-activated protein kinase kinase binding
Homo sapiens, Harmonizome dataset GO Molecular Function Annotations 2015

Interacting selectively and non-covalently with a mitogen-activated protein kinase kinase, any protein that can phosphorylate a MAP kinase. (Gene Ontology, GO_0031434)

Link: http://amigo.geneontology.org/amigo/term/GO:0031434
Set type: molecular function

Genes (16):
- ACE (angiotensin I converting enzyme)
- ARRB1 (arrestin beta 1)
- BRAF (B-Raf proto-oncogene, serine/threonine kinase)
- DAB2IP (DAB2 interacting protein)
- DLG1 (discs large MAGUK scaffold protein 1)
- IGBP1 (immunoglobulin binding protein 1)
- KSR1 (kinase suppressor of ras 1)
- MAP3K11 (mitogen-activated protein kinase kinase kinase 11)
- MAPK8IP1 (mitogen-activated protein kinase 8 interacting protein 1)
- MAPK8IP3 (mitogen-activated protein kinase 8 interacting protein 3)
- PIN1 (peptidylprolyl cis/trans isomerase, NIMA-interacting 1)
- RAF1 (Raf-1 proto-oncogene, serine/threonine kinase)
- TAOK2 (TAO kinase 2)
- TRIB1 (tribbles pseudokinase 1)
- TRIB2 (tribbles pseudokinase 2)
- TRIB3 (tribbles pseudokinase 3)
